Organism: Macaca mulatta
Source: Gene Ontology annotations
Aspect: molecular function
Evidence codes: IBA biological aspect of ancestor; IEA electronic annotation

Genes annotated directly (2):
- PALD1: enables, IBA
- PTPN20: enables, IBA

Genes annotated directly: enables, IEA; IBA (30):
- EYA3
- PTPRU
- PTPRD
- PTPN4
- PTPRZ1
- PTPRS
- PTPRO
- PTPRF
- PTPN3
- PTPRC
- EYA2
- CDC25A (cell division cycle 25A)
- PTPN21
- PTPN9
- PTPRA
- DUSP15
- EYA4
- PTPN12
- PTPRR
- PTP4A2
- TNS2 (tensin 2)
- PTP4A1
- PTEN
- PTPRK
- PTPN22
- DUSP22
- PTPRT
- EPM2A
- PTPRE
- PTPRM

Genes annotated directly: enables, IBA; IEA (18):
CDC25C PTPRG PTPRH PTPRJ PTPN14 PTPN13 CDC25B UBASH3B ACP1 PTPN7 A0A1D5QN23 PTP4A3 PTPN18 EYA1 DUSP18 PTPN5 DUSP21 CDKN3

Genes annotated directly: enables, IEA (54):
ATF6, CDC14A, CDC14B, CDC14C, DUSP1, DUSP10, DUSP11, DUSP12, DUSP13B, DUSP14, DUSP16, DUSP19, DUSP2, DUSP23, DUSP26, DUSP28, DUSP29, DUSP3, DUSP4, DUSP5, DUSP6, DUSP7, DUSP8, DUSP9, LOC694255,
MDP1, MTM1, MTMR1, MTMR14, MTMR2, MTMR3, MTMR4, MTMR6, MTMR7, MTMR8, NEDD8, PGP, PTPDC1, PTPMT1, PTPN1, PTPN11, PTPN2, PTPN23, PTPN6, PTPRB, PTPRN, PTPRN2, PTPRQ, RNGTT, SSH1,
SSH2, SSH3, SSU72, TINF2

GO term: protein tyrosine phosphatase activity
Catalysis of the reaction: protein tyrosine phosphate + H2O = protein tyrosine + phosphate.
Identifier: GO:0004725
Parent terms: is a phosphoprotein phosphatase activity
Child terms with annotated genes: non-membrane spanning protein tyrosine phosphatase activity (11); transmembrane receptor protein tyrosine phosphatase activity (8); MAP kinase tyrosine phosphatase activity (6)
